# Weissenbacher-Zweymuller syndrome

Organism: Mus musculus
Source: Alliance of Genome Resources disease annotations
Evidence codes: TAS traceable author statement

An osteochondrodysplasia that results in shortened long bones and distinct facial abnormalities.

Associated genes (5):
- Acvr2a (activin receptor IIA): implicated, TAS (Acvr2a<tm1Zuk>) PMID:7885474
- hpmd: implicated, TAS (hpmd) PMID:11818962
- Mapk1 (mitogen-activated protein kinase 1): implicated, TAS (Mapk1<tm1Gela>) PMID:26395480
- Sox11 (SRY (sex determining region Y)-box 11): implicated, TAS (Sox11<tm1.1Gan>) PMID:26826126
- Tfrc (transferrin receptor): implicated, TAS (Tfrc<tm3.1Nca>) PMID:27362800

Further genes annotated to more specific terms (5):
- Tgds (TDP-glucose 4,6-dehydratase)
- Rbm10 (RNA binding motif protein 10)
- Mymk (myomaker, myoblast fusion factor)
- Mymx (myomixer, myoblast fusion factor)
- Col11a2 (collagen, type XI, alpha 2)

Identifier: DOID:4258
Synonyms: cleft palate 1; glossoptosis, micrognathia, and cleft palate; Piere-Robin syndrome; Pierre Robin's Sequence; Pierre Robin malformation; Pierre Robin Sequence
Parent terms: is a syndrome; is a osteochondrodysplasia; is a Jaw Abnormalities
Child terms with annotated genes: Carey-Fineman-Ziter syndrome (2); otospondylomegaepiphyseal dysplasia, autosomal dominant (1); Catel Manzke syndrome (1); TARP syndrome (1)
